neuron cellular homeostasis (GO:0070050)
Homo sapiens, miEAA, GO Annotations indirect mature

microRNAs (446):
hsa-miR-148b-3p, hsa-miR-6765-5p, hsa-miR-6838-5p, hsa-miR-93-5p, hsa-miR-665, hsa-miR-30d-5p, hsa-miR-106a-5p, hsa-miR-4698, hsa-miR-1323, hsa-miR-8055, hsa-miR-181c-5p, hsa-miR-193b-5p, hsa-miR-4683, hsa-miR-145-5p, hsa-miR-4635, hsa-miR-1244, hsa-miR-615-3p, hsa-miR-4731-5p, hsa-miR-2467-5p, hsa-miR-6781-5p, hsa-miR-519a-3p, hsa-miR-6756-5p, hsa-miR-378a-5p, hsa-miR-101-3p, hsa-miR-6837-3p,
hsa-miR-3185, hsa-miR-4262, hsa-miR-524-5p, hsa-let-7f-5p, hsa-miR-454-3p, hsa-miR-4292, hsa-miR-30b-3p, hsa-miR-6506-5p, hsa-miR-155-5p, hsa-miR-8085, hsa-miR-582-5p, hsa-miR-6780a-3p, hsa-miR-4695-5p, hsa-miR-4525, hsa-miR-331-3p, hsa-miR-30c-5p, hsa-miR-4308, hsa-miR-1275, hsa-miR-27a-3p, hsa-miR-4511, hsa-miR-483-5p, hsa-miR-3190-3p, hsa-miR-377-5p, hsa-miR-128-1-5p, hsa-miR-1206,
hsa-miR-7153-5p, hsa-miR-181b-5p, hsa-miR-16-5p, hsa-miR-6787-3p, hsa-miR-876-5p, hsa-miR-6507-5p, hsa-miR-567, hsa-miR-5580-5p, hsa-miR-4257, hsa-miR-511-3p, hsa-miR-1305, hsa-miR-519c-3p, hsa-miR-3908, hsa-miR-548s, hsa-miR-136-5p, hsa-miR-8063, hsa-miR-6731-5p, hsa-miR-549a-3p, hsa-miR-4735-3p, hsa-miR-5571-3p, hsa-miR-3941, hsa-miR-619-5p, hsa-miR-195-3p, hsa-miR-5582-5p, hsa-miR-3689a-3p,
hsa-miR-1262, hsa-miR-4773, hsa-miR-1255a, hsa-miR-520c-3p, hsa-miR-466, hsa-miR-4307, hsa-miR-4433a-3p, hsa-miR-4763-5p, hsa-miR-6780a-5p, hsa-miR-7856-5p, hsa-miR-6799-5p, hsa-miR-1-3p, hsa-miR-15b-5p, hsa-miR-6832-5p, hsa-miR-107, hsa-miR-519a-5p, hsa-miR-487a-3p, hsa-miR-640, hsa-miR-3672, hsa-miR-887-5p, hsa-miR-3679-3p, hsa-miR-3929, hsa-miR-302c-3p, hsa-miR-4753-3p, hsa-miR-3175,
hsa-miR-1256, hsa-miR-1289, hsa-miR-6870-5p, hsa-miR-128-3p, hsa-miR-4795-3p, hsa-miR-128-2-5p, hsa-miR-518d-5p, hsa-miR-149-3p, hsa-miR-3202, hsa-miR-30c-2-3p, hsa-miR-675-3p, hsa-miR-518f-3p, hsa-miR-2467-3p, hsa-miR-3162-3p, hsa-miR-522-5p, hsa-miR-338-3p, hsa-miR-6756-3p, hsa-miR-513a-3p, hsa-miR-769-5p, hsa-miR-4252, hsa-miR-493-5p, hsa-miR-490-5p, hsa-miR-548o-3p, hsa-miR-518b, hsa-miR-6892-5p,
hsa-miR-3913-5p, hsa-miR-1238-3p, hsa-miR-5192, hsa-miR-4286, hsa-miR-1910-3p, hsa-miR-578, hsa-miR-1228-3p, hsa-miR-4732-3p, hsa-miR-520e-3p, hsa-miR-4787-5p, hsa-miR-4728-5p, hsa-miR-26a-5p, hsa-miR-203a-3p, hsa-miR-7158-3p, hsa-miR-3663-5p, hsa-miR-185-5p, hsa-miR-4723-5p, hsa-miR-3149, hsa-miR-6833-5p, hsa-miR-3612, hsa-miR-3165, hsa-miR-3666, hsa-miR-637, hsa-miR-8065, hsa-miR-541-5p,
hsa-miR-126-5p, hsa-miR-6876-5p, hsa-let-7b-5p, hsa-miR-19a-3p, hsa-miR-1296-5p, hsa-miR-3606-3p, hsa-miR-6086, hsa-miR-22-3p, hsa-miR-4266, hsa-miR-4777-5p, hsa-miR-4697-3p, hsa-miR-4779, hsa-miR-6778-3p, hsa-miR-503-5p, hsa-miR-4665-5p, hsa-miR-181a-5p, hsa-miR-605-5p, hsa-miR-1273h-5p, hsa-miR-6513-5p, hsa-miR-1229-5p, hsa-miR-197-5p, hsa-miR-6871-3p, hsa-miR-519b-3p, hsa-miR-6761-5p, hsa-miR-585-3p,
hsa-miR-4701-5p, hsa-miR-4295, hsa-miR-34a-5p, hsa-miR-4478, hsa-miR-764, hsa-miR-125a-3p, hsa-miR-646, hsa-miR-149-5p, hsa-miR-3167, hsa-miR-124-5p, hsa-miR-1277-5p, hsa-miR-297, hsa-miR-561-3p, hsa-miR-6736-5p, hsa-miR-625-5p, hsa-miR-4701-3p, hsa-miR-607, hsa-miR-4793-5p, hsa-miR-27b-3p, hsa-miR-877-3p, hsa-miR-8071, hsa-miR-2681-3p, hsa-miR-6864-3p, hsa-miR-3658, hsa-miR-4755-3p,
hsa-miR-4524a-5p, hsa-miR-1268a, hsa-miR-30a-5p, hsa-miR-552-3p, hsa-miR-3132, hsa-miR-6894-3p, hsa-miR-30b-5p, hsa-miR-523-5p, hsa-miR-361-5p, hsa-miR-4282, hsa-miR-6741-5p, hsa-miR-137-3p, hsa-miR-6729-3p, hsa-miR-450a-1-3p, hsa-miR-3145-3p, hsa-miR-6516-5p, hsa-miR-5589-5p, hsa-miR-519b-5p, hsa-miR-6853-3p, hsa-miR-15a-5p, hsa-miR-518c-3p, hsa-miR-1827, hsa-miR-9-5p, hsa-miR-3122, hsa-miR-1303,
hsa-miR-580-5p, hsa-miR-5010-5p, hsa-miR-4435, hsa-miR-548an, hsa-miR-892c-5p, hsa-miR-335-5p, hsa-miR-4770, hsa-miR-154-3p, hsa-miR-520a-3p, hsa-miR-588, hsa-miR-6807-5p, hsa-miR-451a, hsa-miR-7151-3p, hsa-miR-130b-3p, hsa-miR-6768-3p, hsa-miR-7111-3p, hsa-miR-744-5p, hsa-miR-1246, hsa-miR-1298-5p, hsa-miR-548at-5p, hsa-miR-942-3p, hsa-miR-5093, hsa-miR-658, hsa-miR-143-3p, hsa-miR-18a-5p,
hsa-miR-181c-3p, hsa-miR-7152-3p, hsa-miR-4649-3p, hsa-miR-3924, hsa-miR-1255b-5p, hsa-miR-6721-5p, hsa-miR-526a-5p, hsa-miR-7106-3p, hsa-miR-6810-3p, hsa-miR-520b-3p, hsa-miR-519c-5p, hsa-miR-6790-3p, hsa-miR-4661-3p, hsa-miR-6821-3p, hsa-miR-1268b, hsa-miR-4795-5p, hsa-miR-548c-3p, hsa-miR-25-3p, hsa-miR-186-3p, hsa-miR-190a-3p, hsa-miR-29b-3p, hsa-miR-5001-3p, hsa-miR-3934-5p, hsa-miR-6788-3p, hsa-miR-6747-3p,
hsa-miR-144-5p, hsa-miR-6785-5p, hsa-miR-33a-5p, hsa-miR-6867-5p, hsa-miR-4306, hsa-miR-3690, hsa-let-7a-5p, hsa-miR-6791-5p, hsa-miR-3681-3p, hsa-miR-5692c, hsa-miR-302d-3p, hsa-miR-25-5p, hsa-miR-5699-5p, hsa-miR-195-5p, hsa-miR-3667-3p, hsa-miR-6884-3p, hsa-miR-1236-3p, hsa-miR-27b-5p, hsa-miR-4305, hsa-miR-3065-3p, hsa-miR-5692b, hsa-miR-3133, hsa-miR-4476, hsa-miR-501-5p, hsa-miR-379-5p,
hsa-miR-6883-5p, hsa-miR-6766-5p, hsa-miR-1252-5p, hsa-miR-299-3p, hsa-miR-2355-5p, hsa-miR-548e-5p, hsa-miR-4491, hsa-miR-146b-5p, hsa-miR-411-5p, hsa-miR-4716-5p, hsa-miR-223-5p, hsa-miR-129-5p, hsa-miR-16-2-3p, hsa-miR-589-5p, hsa-miR-19b-3p, hsa-miR-424-5p, hsa-miR-6779-5p, hsa-miR-203b-3p, hsa-miR-518e-5p, hsa-miR-4483, hsa-miR-513c-3p, hsa-miR-3919, hsa-miR-3529-5p, hsa-miR-6515-3p, hsa-miR-4789-3p,
hsa-miR-223-3p, hsa-miR-6504-3p, hsa-miR-455-3p, hsa-miR-3689c, hsa-miR-374b-3p, hsa-miR-5585-3p, hsa-miR-676-5p, hsa-miR-520c-5p, hsa-let-7c-5p, hsa-miR-4284, hsa-miR-485-5p, hsa-miR-4638-3p, hsa-miR-484, hsa-miR-603, hsa-miR-7106-5p, hsa-miR-520a-5p, hsa-miR-497-5p, hsa-miR-3197, hsa-miR-365a-3p, hsa-miR-425-5p, hsa-miR-197-3p, hsa-miR-4524b-5p, hsa-miR-2392, hsa-miR-6088, hsa-miR-4475,
hsa-miR-18b-5p, hsa-miR-30c-1-3p, hsa-miR-301a-3p, hsa-miR-141-5p, hsa-miR-520d-3p, hsa-miR-518f-5p, hsa-miR-4533, hsa-miR-372-3p, hsa-miR-650, hsa-miR-3177-5p, hsa-miR-1265, hsa-miR-6080, hsa-miR-26b-5p, hsa-miR-6872-3p, hsa-miR-4781-3p, hsa-miR-525-5p, hsa-miR-4644, hsa-miR-362-3p, hsa-miR-1293, hsa-miR-8485, hsa-miR-7160-5p, hsa-miR-6880-5p, hsa-miR-301b-3p, hsa-miR-4657, hsa-miR-6856-3p,
hsa-miR-181d-5p, hsa-miR-144-3p, hsa-miR-6511a-5p, hsa-miR-3677-5p, hsa-miR-7111-5p, hsa-miR-363-5p, hsa-miR-146a-5p, hsa-miR-130a-3p, hsa-miR-329-3p, hsa-miR-6758-5p, hsa-miR-5698, hsa-miR-518d-3p, hsa-miR-4537, hsa-miR-4786-5p, hsa-miR-4643, hsa-miR-16-1-3p, hsa-miR-652-3p, hsa-miR-24-3p, hsa-miR-142-3p, hsa-miR-6788-5p, hsa-miR-3187-3p, hsa-miR-1-5p, hsa-miR-138-1-3p, hsa-miR-30e-5p, hsa-miR-3688-3p,
hsa-miR-6769a-5p, hsa-miR-6888-5p, hsa-miR-518e-3p, hsa-miR-216a-3p, hsa-miR-4722-5p, hsa-miR-5089-5p, hsa-miR-6856-5p, hsa-miR-4477b, hsa-miR-4323, hsa-miR-6884-5p, hsa-miR-451b, hsa-miR-6769b-5p, hsa-miR-6745, hsa-miR-98-5p, hsa-miR-3613-5p, hsa-miR-6131, hsa-miR-181a-2-3p, hsa-miR-7-5p, hsa-miR-302a-3p, hsa-miR-7112-5p, hsa-miR-520d-5p, hsa-miR-6835-5p, hsa-miR-6801-3p, hsa-miR-1290, hsa-miR-96-5p,
hsa-miR-6840-3p, hsa-miR-6770-5p, hsa-miR-302b-3p, hsa-miR-6502-3p, hsa-miR-3689b-3p, hsa-miR-4684-5p, hsa-miR-4320, hsa-miR-124-3p, hsa-miR-4455, hsa-miR-1288-5p, hsa-miR-4781-5p, hsa-miR-6881-3p, hsa-miR-518a-3p, hsa-miR-6499-3p, hsa-miR-4662a-5p, hsa-miR-373-3p, hsa-miR-3127-3p, hsa-miR-512-3p, hsa-miR-5011-5p, hsa-miR-302e, hsa-miR-5196-3p
